# MP_ENHANCED_BEHAVIORAL_RESPONSE_TO_AMPHETAMINE

Organism: Mus musculus
Source: MSigDB 2026.2.Mm, Mammalian Phenotype Ontology

increased sensitivity to amphetamine resulting in a behavioral response, such as induced hyperactivity or stereotypic behavior, or decreased dosage threshold for the appearance of the behavioral response

Members (5):
Pianp, Slc25a12, Gpr88, Cdnf, Adcy2

Exact source: MP:0030585
